molybdate ion transmembrane transporter activity
Xenopus tropicalis, Gene Ontology annotations

Enables the transfer of molybdate (MoO4 2-) ions from one side of a membrane to the other. Molybdate is the bivalent anion derived from molybdic acid.

Identifier: GO:0015098
Synonyms: molybdate transporter activity
Parent terms: is a transmembrane transporter activity
Aspect: molecular function
Evidence codes: IEA electronic annotation

Genes annotated directly (1):
- slc61a1 (solute carrier family 61 member 1): enables, IEA
